Organism: Xenopus laevis
Source: Alliance of Genome Resources disease annotations
Evidence codes: IEA electronic annotation

Associated genes (9):
- ucp3.L (uncoupling protein 3 (mitochondrial, proton carrier) L homeolog): implicated via orthology, IEA based on UCP3 (Hsa)
- il6.L (interleukin 6 L homeolog): implicated via orthology, IEA based on IL6 (Hsa)
- gcg.L (glucagon L homeolog): implicated via orthology, IEA based on GCG (Hsa)
- gcg.S (glucagon S homeolog): implicated via orthology, IEA based on GCG (Hsa)
- ccr2.S (chemokine (C-C motif) receptor 2 S homeolog): implicated via orthology, IEA based on CCR2 (Hsa)
- ptprn2.L (protein tyrosine phosphatase receptor type N2 L homeolog): implicated via orthology, IEA based on PTPRN2 (Hsa)
- ccr2.L (chemokine (C-C motif) receptor 2 L homeolog): implicated via orthology, IEA based on CCR2 (Hsa)
- ptprn2.S (protein tyrosine phosphatase receptor type N2 S homeolog): implicated via orthology, IEA based on PTPRN2 (Hsa)
- il6.S (interleukin 6 S homeolog): implicated via orthology, IEA based on IL6 (Hsa)

Disease: prediabetes syndrome
A glucose metabolism disease that is characterized by blood glucose levels are high, but not high enough to be classified as type 2 diabetes.
Identifier: DOID:11716
Synonyms: prediabetes; prediabetic state; prediabetic states
Parent terms: is a glucose metabolism disease; is a diabetes mellitus
